abnormality of the cell cycle
Homo sapiens, Harmonizome dataset GWASdb SNP-Phenotype Associations

An abnormality of the cell cycle. (Human Phenotype Ontology, HP_0011018)

Link: http://jjwanglab.org/gwasdb/gwasdb2/gwasdb2/go_trait/HP:0011018
Set type: phenotype
Association: gene-phenotype associations by manual GWAS curation
Measurement: genetic association by data aggregation from genome-wide association and other genetic association studies

Genes (67):
- PSMA4 (proteasome 20S subunit alpha 4)
- PLA2G3 (phospholipase A2 group III)
- PIGQ (phosphatidylinositol glycan anchor biosynthesis class Q)
- NVL (nuclear VCP like)
- ZC3H3 (zinc finger CCCH-type containing 3)
- DNAJC6 (DnaJ heat shock protein family (Hsp40) member C6)
- LRPAP1 (LDL receptor related protein associated protein 1)
- BTN2A1 (butyrophilin subfamily 2 member A1)
- PSMB4 (proteasome 20S subunit beta 4)
- JPH3 (junctophilin 3)
- CUL9 (cullin 9)
- VOPP1 (VOPP1 WW domain binding protein)
- CCT2 (chaperonin containing TCP1 subunit 2)
- NCOR2 (nuclear receptor corepressor 2)
- TRDMT1 (tRNA aspartic acid methyltransferase 1)
- OSGIN1 (oxidative stress induced growth inhibitor 1)
- LARGE2 (LARGE xylosyl- and glucuronyltransferase 2)
- TCF25 (TCF25 ribosome quality control complex subunit)
- CST2 (cystatin SA)
- CXCL12 (C-X-C motif chemokine ligand 12)
- LTBP2 (latent transforming growth factor beta binding protein 2)
- CPLX2 (complexin 2)
- IVD (isovaleryl-CoA dehydrogenase)
- UHRF1 (ubiquitin like with PHD and ring finger domains 1)
- COL4A2 (collagen type IV alpha 2 chain)
- LZTR1 (leucine zipper like post translational regulator 1)
- TAF4 (TATA-box binding protein associated factor 4)
- TSPAN9 (tetraspanin 9)
- DIDO1 (death inducer-obliterator 1)
- SPTBN4 (spectrin beta, non-erythrocytic 4)
- TRAPPC9 (trafficking protein particle complex subunit 9)
- ALDH1L1 (aldehyde dehydrogenase 1 family member L1)
- SBF1 (SET binding factor 1)
- ERGIC1 (endoplasmic reticulum-golgi intermediate compartment 1)
- SORCS2 (sortilin related VPS10 domain containing receptor 2)
- ITPK1 (inositol-tetrakisphosphate 1-kinase)
- NUP210 (nucleoporin 210)
- FUT7 (fucosyltransferase 7)
- ACSS1 (acyl-CoA synthetase short chain family member 1)
- ARVCF (ARVCF delta catenin family member)
- TFF1 (trefoil factor 1)
- EMC8 (ER membrane protein complex subunit 8)
- MARCHF10 (membrane associated ring-CH-type finger 10)
- IRF5 (interferon regulatory factor 5)
- CLEC16A (C-type lectin domain containing 16A)
- MCCC2 (methylcrotonyl-CoA carboxylase subunit 2)
- ILF3 (interleukin enhancer binding factor 3)
- COL13A1 (collagen type XIII alpha 1 chain)
- PTPRN2 (protein tyrosine phosphatase receptor type N2)
- EIF2AK1 (eukaryotic translation initiation factor 2 alpha kinase 1)
- SPTBN5 (spectrin beta, non-erythrocytic 5)
- PML (PML nuclear body scaffold)
- ABCC1 (ATP binding cassette subfamily C member 1 (ABCC1 blood group))
- LAMA3 (laminin subunit alpha 3)
- WNK2 (WNK lysine deficient protein kinase 2)
- SLC7A8 (solute carrier family 7 member 8)
- MAPKAP1 (MAPK associated protein 1)
- SEMA3F (semaphorin 3F)
- BIN1 (bridging integrator 1)
- TP73 (tumor protein p73)
- PITRM1 (pitrilysin metallopeptidase 1)
- GPR160 (G protein-coupled receptor 160)
- NDST1 (N-deacetylase and N-sulfotransferase 1)
- RGS12 (regulator of G protein signaling 12)
- SEPTIN9 (septin 9)
- UGGT2 (UDP-glucose glycoprotein glucosyltransferase 2)
- ATL1 (atlastin GTPase 1)
